utilization of carbon source: decreased (acetate)
Nakaseomyces glabratus CBS 138, Candida Genome Database phenotype annotations

Parent terms: is a utilization of carbon source: decreased

Genes whose perturbation gives this phenotype (1):
- ICL1 (isocitrate lyase 1): null, haploid, classical genetics PMID:30808979
